# Blood coagulation

Organism: Mus musculus
Source: PANTHER Pathway, Enrichment Map gene sets
Note: members projected from human orthologs

Genes (32):
- F2rl3 (F2R like thrombin or trypsin receptor 3)
- Gp1ba (glycoprotein 1b, alpha polypeptide)
- F2 (coagulation factor II)
- F7 (coagulation factor VII)
- Gp5 (glycoprotein 5 platelet)
- Serpina10 (serine (or cysteine) peptidase inhibitor, clade A (alpha-1 antiproteinase, antitrypsin), member 10)
- F10 (coagulation factor X)
- Fgg (fibrinogen gamma chain)
- Kng2 (kininogen 2)
- F9 (coagulation factor IX)
- F3 (coagulation factor III, tissue factor)
- Pros1 (protein S (alpha))
- F12 (coagulation factor XII (Hageman factor))
- Plg (plasminogen)
- Gp1bb (glycoprotein Ib, beta polypeptide)
- Plaur (plasminogen activator, urokinase receptor)
- Gp9 (glycoprotein 9 platelet)
- Fgb (fibrinogen beta chain)
- Tfpi (tissue factor pathway inhibitor)
- Fga (fibrinogen alpha chain)
- Plat (plasminogen activator, tissue)
- Plau (plasminogen activator, urokinase)
- Proz (protein Z, vitamin K-dependent plasma glycoprotein)
- Vwf (Von Willebrand factor)
- F13b (coagulation factor XIII, beta subunit)
- Proc (protein C)
- F8 (coagulation factor VIII)
- Itga2b (integrin alpha 2b)
- Thbd (thrombomodulin)
- Klkb1 (kallikrein B, plasma 1)
- Procr (protein C receptor, endothelial)
- F2r (coagulation factor II thrombin receptor)

Identifier: P00011
